Organism: Homo sapiens
Source: Harmonizome dataset PFOCR Pathway Figure Associations 2024
Set type: pathway
Association: protein-pathway associations extracted from figures in published literature
Measurement: association by literature curation

Genes (7):
ZEB1, CDH1, MMP3, CPNE7, MMP2, CDH2, COL1A1

Gene list: PMC10706690__F6
CPNE7 study schema related to EMT (Pathway Figure Optical Character Recognition, )
Study: PMC10706690
Link: https://pfocr.wikipathways.org/figures/PMC10706690__F6.html
